Organism: Homo sapiens
Source: Enrichr library PheWeb 2019
Set type: genes mapped to variants associated with a trait
Resource: http://pheweb.sph.umich.edu/

Genes (9):
SPOCK3 RPL38 ADGRE1 CACNG3 AGMO SH3KBP1 SSC5D MUM1 ENC1

Set: Other endocrine disorders
